Organism: Homo sapiens
Source: TFLink, small-scale evidence

Targets (1):
- BAG1 (BAG cochaperone 1): chromatin immunoprecipitation assay, inferred by curator [GTRD, ReMap, TRRUST]; PMID 29087512, 29126285, 27924024, 18413740

Transcription factor: CTCFL (CCCTC-binding factor like)
